BD-1063
Homo sapiens, Probes & Drugs

Targets (7):
- CYP2D6 (cytochrome P450 family 2 subfamily D member 6 (gene/pseudogene)): biochemical pActivity 4.9
- LEF: biochemical pActivity 4.5
- GRIN2B (glutamate ionotropic receptor NMDA type subunit 2B): cellular pActivity 7.31
- TMEM97 (transmembrane protein 97): biochemical pActivity 7.44
- SIGMAR1 (sigma receptor chaperone 1): antagonist; biochemical pActivity 8.2; cellular pActivity 8.2
- IMPA1 (inositol monophosphatase 1): biochemical pActivity 5.0
- CYP1A2 (cytochrome P450 family 1 subfamily A member 2): biochemical pActivity 4.6
